GO term: cytosine transport
Species: Escherichia coli K-12
Database: Gene Ontology annotations
Description: The directed movement of cytosine, 4-amino-2-hydroxypyrimidine, into, out of or within a cell, or between cells, by means of some agent such as a transporter or pore.
Identifier: GO:0015856
Synonyms: cytosine transmembrane transport
Parent terms: is a pyrimidine nucleobase transport
Aspect: biological process
Evidence codes: EXP inferred from experiment; IBA biological aspect of ancestor

Genes annotated directly (1):
- codB (cytosine transporter): acts upstream of or within, EXP PMID:1640834 | involved in, IBA
